Relations of Homo sapiens PTPDC1 in curated interaction databases, through Pathway Commons

PTPDC1 interacts with AATK (IntAct/BioGRID) [PMID 28065597]; AHCYL1 (BioGRID) [PMID 28675297]; ANKRD28 (BioGRID) [PMID 28675297]; APEX1 (BioGRID) [PMID 28986522]; ARL2 (IntAct/BioGRID) [PMID 28514442, 33961781]; BBS12 (IntAct/BioGRID) [PMID 27173435]; CASK (IntAct/BioGRID) [PMID 28514442, 28675297, 33961781]; CCDC28A (BioGRID) [PMID 27432908]; CCNB1 (BioGRID) [PMID 27432908]; COP1 (BioGRID) [PMID 33961781]; CRKL (IntAct/BioGRID) [PMID 32296183]; CSN3 (BioGRID) [PMID 27432908]; DCAF16 (BioGRID) [PMID 28675297]; DCAF7 (IntAct/BioGRID) [PMID 27173435, 28675297]; DDB1 (BioGRID) [PMID 28675297]; DDX3Y (BioGRID) [PMID 33961781]; DHPS (BioGRID) [PMID 27432908]; ERBB3 (IntAct/BioGRID) [PMID 28065597]; ERBB4 (IntAct/BioGRID) [PMID 28065597]; FBXO3 (IntAct/BioGRID) [PMID 27880917, 28675297]; FLNB (BioGRID) [PMID 28675297]; FXR1 (BioGRID) [PMID 28675297]; GAPVD1 (BioGRID) [PMID 28675297]; GPSM1 (BioGRID) [PMID 28675297]; HARS1 (IntAct/BioGRID) [PMID 27880917].
PTPDC1 interacts with HNRNPL (BioGRID) [PMID 28611215]; KIF1A (BioGRID) [PMID 28675297]; LMTK2 (IntAct/BioGRID) [PMID 28065597]; MAPK1 (IntAct/BioGRID) [PMID 27880917, 28675297, 32296183, 33961781]; MAPK1IP1L (BioGRID) [PMID 27432908]; MAPK3 (IntAct/BioGRID) [PMID 27880917]; MAPKAPK3 (BioGRID) [PMID 27432908]; MID2 (IntAct/BioGRID) [PMID 32296183]; MTA2 (BioGRID) [PMID 28675297]; NUP188 (BioGRID) [PMID 28675297]; NUP214 (BioGRID) [PMID 28675297]; NUP88 (BioGRID) [PMID 28675297]; NUP93 (BioGRID) [PMID 28675297]; PCBD1 (BioGRID) [PMID 33961781]; PCMT1 (BioGRID) [PMID 27432908]; PNMA2 (BioGRID) [PMID 28675297]; POF1B (BioGRID) [PMID 28675297]; POLDIP2 (BioGRID) [PMID 27432908]; PPP2CA (IntAct/BioGRID) [PMID 27432908, 27880917, 28514442, 28675297, 33961781]; PPP2CB (BioGRID) [PMID 33961781]; PPP2R1A (IntAct/BioGRID) [PMID 27880917, 28675297]; PPP2R1B (IntAct/BioGRID) [PMID 27432908, 28514442, 28675297, 33961781]; PPP2R2A (IntAct/BioGRID) [PMID 27880917, 28514442, 28675297, 33961781]; PPP2R2B (BioGRID) [PMID 27432908]; PPP2R2D (IntAct/BioGRID) [PMID 27432908, 27880917, 28514442, 28675297, 33961781].
PTPDC1 interacts with PPP6R3 (BioGRID) [PMID 28675297]; PRPS1 (BioGRID) [PMID 28675297]; PRPS1L1 (BioGRID) [PMID 27432908]; PTGES3L (BioGRID) [PMID 27432908]; SDHB (BioGRID) [PMID 27432908]; SIRT1 (BioGRID) [PMID 28675297]; TEX11 (IntAct/BioGRID) [PMID 32296183]; TIPRL (BioGRID) [PMID 27432908, 28675297]; USP47 (BioGRID) [PMID 28675297]; USP9X (IntAct/BioGRID) [PMID 27880917]; WDR6 (BioGRID) [PMID 28675297]; XPO1 (BioGRID) [PMID 26673895]; YWHAB (BioGRID) [PMID 27432908, 28675297]; YWHAE (BioGRID) [PMID 28675297, 33961781]; YWHAG (BioGRID) [PMID 27432908, 33961781]; YWHAH (BioGRID) [PMID 27432908]; YWHAQ (IntAct/BioGRID) [PMID 27432908, 27880917]; YWHAZ (BioGRID) [PMID 27432908, 33961781].